# transcription-coupled nucleotide-excision repair

Organism: Aspergillus nidulans FGSC A4
Source: Gene Ontology annotations
Aspect: biological process
Evidence codes: IBA biological aspect of ancestor; IEA electronic annotation

The nucleotide-excision repair process that carries out preferential repair of DNA lesions on the actively transcribed strand of the DNA duplex. In addition, the transcription-coupled nucleotide-excision repair pathway is required for the recognition and repair of a small subset of lesions that are not recognized by the global genome nucleotide excision repair pathway.

Genes annotated directly (2):
- ANIA_07103 (protein cshA): involved in, IBA
- ANIA_05235 (WD repeat protein): involved in, IBA; IEA

Identifier: GO:0006283
Synonyms: TC-NER; transcription-coupled NER; transcription-coupled repair
Parent terms: is a nucleotide-excision repair
